Organism: Rattus norvegicus
Source: Gene Ontology annotations
Aspect: biological process
Evidence codes: ISO sequence orthology

Genes annotated directly (2):
- Rilp (Rab interacting lysosomal protein): involved in, ISO
- Snx3 (sorting nexin 3): involved in, ISO

GO term: intralumenal vesicle formation
The invagination of the endosome membrane and resulting formation of a vesicle within the lumen of the endosome.
Identifier: GO:0070676
Synonyms: endosome membrane budding
Parent terms: is a vesicle budding from membrane; is a endosome organization
